Gene list: siga
Species: Homo sapiens
Database: Harmonizome dataset GeneRIF Biological Term Annotations
Set type: biological term
Association: gene-biological term associations from literature-supported statements describing functions of genes
Measurement: association by literature curation

Genes (9):
TFRC, CCL23, LPO, FCAR, TGM2, IGH, SPTAN1, CD79A, HTN3
